# rib (part 2 of 2)

Organism: Mus musculus
Source: Alliance of Genome Resources curated wild-type expression
Aspect: anatomical structure

Genes expressed here, continued:
- Lpar4: (TS23, RNA in situ) PMID:21267068
- Lrrc15: (TS23, RNA in situ) PMID:21267068
- Lsm11: (TS23, RNA in situ) PMID:21267068
- Ltbp2 (latent transforming growth factor beta binding protein 2): (TS23, RNA in situ) PMID:21267068
- Ltbp3: (TS23, RNA in situ) PMID:21267068
- Ltbr (lymphotoxin B receptor): (TS23, RNA in situ) PMID:21267068
- Ltv1: (TS23, RNA in situ) PMID:21267068
- Lum: (TS23, RNA in situ) PMID:21267068
- Lurap1l: (TS23, RNA in situ) PMID:21267068
- Lyz3: (TS23, RNA in situ) PMID:21267068
- Maf: (TS23, RNA in situ) PMID:21267068
- Magi1: (TS23, RNA in situ) PMID:21267068
- Magi3: (TS23, RNA in situ) PMID:21267068
- Mamdc2: (TS24, immunohistochemistry) PMID:18757743
- Mapk15: (TS23, RNA in situ) PMID:21267068
- Mapk1ip1: (TS23, RNA in situ) PMID:21267068
- Mapk8ip2: (TS23, RNA in situ) PMID:21267068
- Marchf2: (TS23, RNA in situ) PMID:21267068
- Matn1: (TS23, RNA in situ) PMID:21267068
- Matn3: (TS23, RNA in situ) PMID:21267068
- Mcts2: (TS23, RNA in situ) PMID:24063864
- Mdfi: (TS23, RNA in situ) PMID:21267068
- Me2: (TS23, RNA in situ) PMID:21267068
- Mef2c: (TS23, RNA in situ) PMID:21267068
- Metrnl: (TS23, RNA in situ) PMID:21267068
- Mettl22: (TS23, RNA in situ) PMID:21267068
- Mia (MIA SH3 domain containing): (TS23, RNA in situ) PMID:21267068
- Mical3: (TS23, RNA in situ) PMID:21267068
- Mir140: (TS23, RNA in situ) PMID:16828749
- Mir218-1: (TS23, RNA in situ) PMID:21267068
- Mir218-2: (TS23, RNA in situ) PMID:21267068
- Mir292: (TS23, RNA in situ) PMID:21267068
- Mir29c: (TS23, RNA in situ) PMID:21267068
- Mir300: (TS23, RNA in situ) PMID:21267068
- Mir331 (microRNA 331): (TS23, RNA in situ) PMID:21267068
- Mir34b (microRNA 34b): (TS23, RNA in situ) PMID:21267068
- Mir34c: (TS23, RNA in situ) PMID:21267068
- Mir350 (microRNA 350): (TS23, RNA in situ) PMID:21267068
- Mir375: (TS23, RNA in situ) PMID:21267068
- Mir501: (TS23, RNA in situ) PMID:21267068
- Mir540: (TS23, RNA in situ) PMID:21267068
- Mir615: (TS23, RNA in situ) PMID:21267068
- Mir668 (microRNA 668): (TS23, RNA in situ) PMID:21267068
- Mir671 (microRNA 671): (TS23, RNA in situ) PMID:21267068
- Mir676: (TS23, RNA in situ) PMID:21267068
- Mir686: (TS23, RNA in situ) PMID:21267068
- Mir697: (TS23, RNA in situ) PMID:21267068
- Mir770 (microRNA 770): (TS23, RNA in situ) PMID:21267068
- Mir93: (TS23, RNA in situ) PMID:21267068
- Mllt3: (TS23, RNA in situ) PMID:21267068
- Mlxip: (TS23, RNA in situ) PMID:21267068
- Mmd: (TS23, RNA in situ) PMID:21267068
- Mmp13: (TS25, immunohistochemistry) PMID:16636074; (TS25, immunohistochemistry) PMID:7669731; 3 more
- Mmp14: (TS23, immunohistochemistry) PMID:8743942; (TS23, RNA in situ) PMID:21267068; 1 more
- Mmp16: (TS23, RNA in situ) PMID:21267068
- Mmp2: (TS23, RNA in situ) PMID:8743942; (TS23, immunohistochemistry) PMID:11566859; 1 more
- Mmp3 (matrix metallopeptidase 3): (TS23, immunohistochemistry) PMID:11566859
- Mmp9: (TS23, immunohistochemistry) PMID:11566859; (TS23, RNA in situ) PMID:21267068; 1 more
- Mospd2: (TS23, RNA in situ) PMID:21267068
- Mpped2: (TS23, RNA in situ) PMID:21267068
- Mrpl17: (TS23, RNA in situ) PMID:21267068
- Mrpl54 (mitochondrial ribosomal protein L54): (TS23, RNA in situ) PMID:21267068
- Msrb3: (TS23, RNA in situ) PMID:21267068
- Mst1r: (TS24, RNA in situ) PMID:8545120
- Mvk (mevalonate kinase): (TS23, RNA in situ) PMID:21267068
- Mvp (major vault protein): (TS23, RNA in situ) PMID:21267068
- Mxd4: (TS23, RNA in situ) PMID:21267068
- Mxra8: (TS23, RNA in situ) PMID:21267068
- Myo19: (TS23, RNA in situ) PMID:21267068
- Naga: (TS23, RNA in situ) PMID:21267068
- Nans: (TS23, RNA in situ) PMID:21267068
- Natd1: (TS23, RNA in situ) PMID:21267068
- Nbl1: (TS23, RNA in situ) PMID:21267068
- Ncmap: (TS23, RNA in situ) PMID:21267068
- Ndfip1: (TS23, RNA in situ) PMID:21267068
- Ndrg2: (TS23, RNA in situ) PMID:21267068
- Ndufb11b: (TS23, RNA in situ) PMID:21267068
- Ndufb2: (TS23, RNA in situ) PMID:21267068
- Nell2: (TS23, RNA in situ) PMID:21267068
- Nexmif: (TS23, RNA in situ) PMID:21267068
- Noa1: (TS23, RNA in situ) PMID:21267068
- Nog: (TS23, RNA in situ) PMID:21267068
- Nom1: (TS23, RNA in situ) PMID:21267068
- Nrip3: (TS23, RNA in situ) PMID:21267068
- Nrp2: (TS25, RNA in situ) PMID:11442635; (TS23, RNA in situ) PMID:11442635; 1 more
- Oas1a: (TS23, RNA in situ) PMID:21267068
- Ogn: (TS23, RNA in situ) PMID:21267068
- Ostc: (TS23, RNA in situ) PMID:21267068
- Ostn: (TS24, RNA in situ) PMID:14523025
- P3h1: (TS23, RNA in situ) PMID:21267068
- P3h4: (TS23, RNA in situ) PMID:21267068; (TS24, RNA in situ) PMID:23959653
- P4ha2: (TS23, RNA in situ) PMID:21267068
- P4ha3: (TS23, RNA in situ) PMID:21267068
- Panx3: (TS23, RNA in situ) PMID:21267068
- Papss2: (TS23, RNA in situ) PMID:21267068; (TS24, RNA in situ) PMID:17436279
- Paqr4: (TS23, RNA in situ) PMID:21267068
- Pard6g: (TS23, RNA in situ) PMID:21267068
- Pcdh10: (TS23, RNA in situ) PMID:21267068
- Pcdhga12: (TS23, RNA in situ) PMID:21267068
- Pcna: (TS23, immunohistochemistry) PMID:11566859
- Pcolce2: (TS23, RNA in situ) PMID:21267068; (TS23, RNA in situ) PMID:12393877
- Pcp4 (Purkinje cell protein 4): (TS23, RNA in situ) PMID:21267068
- Pcsk6: (TS23, RNA in situ) PMID:21267068
- Pde1b (phosphodiesterase 1B, Ca2+-calmodulin dependent): (TS23, RNA in situ) PMID:21267068
- Pdgfa: (TS28, knock-in reporter) PMID:25166724
- Pdgfrl: (TS23, RNA in situ) PMID:21267068
- Pdia5: (TS23, RNA in situ) PMID:21267068
- Pdx1: (TS23, RNA in situ) PMID:21267068
- Pdzrn4: (TS23, RNA in situ) PMID:21267068
- Pebp4: (TS23, RNA in situ) PMID:21267068
- Peli2: (TS23, RNA in situ) PMID:21267068
- Pfkfb3: (TS23, RNA in situ) PMID:21267068
- Pfkl: (TS23, RNA in situ) PMID:21267068
- Phex: (TS24, RNA in situ) PMID:9524191
- Phospho1: (TS23, RNA in situ) PMID:21267068
- Pigo: (TS23, RNA in situ) PMID:21267068
- Pik3c3: (TS23, RNA in situ) PMID:21267068
- Pkd1: (TS24, RNA in situ) PMID:10213389
- Plcd1: (TS23, RNA in situ) PMID:21267068
- Plcg2: (TS23, RNA in situ) PMID:21267068
- Plekha3: (TS23, RNA in situ) PMID:21267068
- Plekhb1 (pleckstrin homology domain containing B1): (TS23, RNA in situ) PMID:21267068
- Plk4: (TS23, RNA in situ) PMID:21267068
- Plod1: (TS23, RNA in situ) PMID:21267068
- Plod2 (procollagen lysine, 2-oxoglutarate 5-dioxygenase 2): (TS23, RNA in situ) PMID:21267068
- Pmp22: (TS24, RNA in situ) PMID:8847735
- Podn: (TS23, RNA in situ) PMID:21267068
- Pomt2: (TS23, RNA in situ) PMID:21267068
- Pop4: (TS23, RNA in situ) PMID:21267068
- Pop5: (TS23, RNA in situ) PMID:21267068
- Postn: (TS24, RNA in situ) PMID:20654714; (TS26, immunohistochemistry) PMID:18040074; 4 more
- Ppfibp2: (TS23, RNA in situ) PMID:21267068
- Ppib: (TS23, RNA in situ) PMID:21267068
- Ppl: (TS23, RNA in situ) PMID:21267068
- Prcp: (TS23, RNA in situ) PMID:21267068
- Preb: (TS23, RNA in situ) PMID:21267068
- Prelp: (TS25, RNA in situ) PMID:11731272; (TS25, immunohistochemistry) PMID:11731272
- Prex1: (TS23, RNA in situ) PMID:21267068
- Prob1: (TS23, RNA in situ) PMID:21267068
- Psmb1: (TS23, RNA in situ) PMID:21267068
- Psmd12: (TS23, RNA in situ) PMID:21267068
- Ptch1: (TS23, RNA in situ) PMID:21267068
- Ptgis: (TS23, RNA in situ) PMID:21267068
- Pth1r: (TS24, RNA in situ) PMID:12586782; (TS23, RNA in situ) PMID:21267068; 2 more
- Pthlh (parathyroid hormone-like peptide): (TS23, knock-in reporter) PMID:16355280; (TS26, knock-in reporter) PMID:16355280; 3 more
- Ptp4a1: (TS26, RNA in situ) PMID:10194868
- Ptprd: (TS24, RNA in situ) PMID:9784606
- Ptprs: (TS24, RNA in situ) PMID:9784606
- Ptprv: (TS23, RNA in situ) PMID:21267068
- Pxylp1 (2-phosphoxylose phosphatase 1): (TS23, RNA in situ) PMID:21267068
- Pycr1: (TS23, RNA in situ) PMID:21267068
- Qsox1: (TS23, RNA in situ) PMID:21267068
- Rab11fip4: (TS23, RNA in situ) PMID:21267068
- Rab3c (RAB3C, member RAS oncogene family): (TS23, RNA in situ) PMID:11573517
- Rab4b: (TS23, RNA in situ) PMID:21267068
- Rai14: (TS23, RNA in situ) PMID:21267068
- Ramp1: (TS23, RNA in situ) PMID:21267068
- Rap1gap: (TS23, RNA in situ) PMID:21267068
- Rarg: (TS23, RNA in situ) PMID:21267068
- Rasa3: (TS23, RNA in situ) PMID:21267068
- Rbm46: (TS23, RNA in situ) PMID:21267068
- Rbm48 (RNA binding motif protein 48): (TS23, RNA in situ) PMID:21267068
- Rcn2: (TS23, RNA in situ) PMID:21267068
- Rcor2: (TS23, RNA in situ) PMID:21267068
- Ren1: (TS23, RNA in situ) PMID:21267068
- Rflna: (TS23, RNA in situ) PMID:21267068
- Rhbdl2: (TS23, RNA in situ) PMID:21267068
- Ribc2: (TS23, RNA in situ) PMID:21267068
- Rit1: (TS23, RNA in situ) PMID:21267068
- Rmi2: (TS23, RNA in situ) PMID:21267068
- Rnf144b: (TS23, RNA in situ) PMID:21267068
- Rsph1: (TS23, RNA in situ) PMID:21267068
- Rspo3: (TS23, RNA in situ) PMID:17035101
- Runx1: (TS24, knock-in reporter) PMID:12811823; (TS28, knock-in reporter) PMID:12811823; 2 more
- Runx2: (TS23, RNA in situ) PMID:21267068; (TS25, immunohistochemistry) PMID:16636074; 3 more
- Runx3: (TS23, RNA in situ) PMID:21267068
- S100a10: (TS23, RNA in situ) PMID:21267068
- Satb2: (TS23, RNA in situ) PMID:21267068
- Scd3: (TS23, RNA in situ) PMID:21267068
- Scn5a: (TS23, RNA in situ) PMID:21267068
- Scube2: (TS23, RNA in situ) PMID:21267068
- Scube3: (TS23, RNA in situ) PMID:17258941
- Scx: (TS23, RNA in situ) PMID:21267068
- Scyl1: (TS23, RNA in situ) PMID:21267068
- Sdc2: (TS23, RNA in situ) PMID:21267068
- Sdc4: (TS23, RNA in situ) PMID:21267068
- Sec16b: (TS23, RNA in situ) PMID:21267068
- Sec23a: (TS23, RNA in situ) PMID:21267068
- Sec61a1: (TS23, RNA in situ) PMID:21267068
- Selenom: (TS23, RNA in situ) PMID:21267068
- Selenos: (TS23, RNA in situ) PMID:21267068
- Sepsecs: (TS23, RNA in situ) PMID:21267068
- Serpina5: (TS24, immunohistochemistry) PMID:20229239
- Serpine2: (TS24, RNA in situ) PMID:8306878
- Serpinh1: (TS24, RNA in situ) PMID:9853961
- Sftpd: (TS23, RNA in situ) PMID:21267068
- Sgms2: (TS23, RNA in situ) PMID:21267068
- Sh3glb2: (TS23, RNA in situ) PMID:21267068
- Shc2: (TS23, RNA in situ) PMID:21267068
- Shisa7: (TS23, RNA in situ) PMID:21267068
- Sim2 (single-minded family bHLH transcription factor 2): (TS24, RNA in situ) PMID:8812055
- Slc13a1 (solute carrier family 13 (sodium/sulfate symporters), member 1): (TS23, RNA in situ) PMID:21267068
- Slc16a4: (TS23, RNA in situ) PMID:21267068
- Slc22a6: (TS23, RNA in situ) PMID:21267068
- Slc25a39: (TS23, RNA in situ) PMID:21267068
- Slc26a2: (TS23, RNA in situ) PMID:21267068
- Slc2a13: (TS23, RNA in situ) PMID:21267068
- Slc30a5: (TS23, RNA in situ) PMID:21267068
- Slc34a1: (TS23, RNA in situ) PMID:21267068
- Slc35b1: (TS23, RNA in situ) PMID:21267068
- Slc35b2: (TS23, RNA in situ) PMID:21267068
- Slc35e1: (TS23, RNA in situ) PMID:21267068
- Slc35e3: (TS23, RNA in situ) PMID:21267068
- Slc36a1: (TS23, RNA in situ) PMID:21267068
- Slc36a2: (TS23, RNA in situ) PMID:21267068
- Slc38a10: (TS23, RNA in situ) PMID:21267068
- Slc39a14: (TS23, RNA in situ) PMID:21267068
- Slc40a1: (TS23, RNA in situ) PMID:21267068
- Slc44a1: (TS23, RNA in situ) PMID:21267068
- Slc68a1 (solute carrier family 68 member 1): (TS23, RNA in situ) PMID:21267068
- Slc8a3 (solute carrier family 8 (sodium/calcium exchanger), member 3): (TS23, RNA in situ) PMID:21267068
- Slc9a2: (TS23, RNA in situ) PMID:21267068
- Slitrk1: (TS23, RNA in situ) PMID:21267068
- Smagp: (TS23, RNA in situ) PMID:21267068
- Smim14: (TS23, RNA in situ) PMID:21267068
- Smoc2: (TS24, immunohistochemistry) PMID:18757743
- Smpd3 (sphingomyelin phosphodiesterase 3, neutral): (TS23, RNA in situ) PMID:21267068
- Sned1: (TS25, RNA in situ) PMID:15162516
- Sorbs1: (TS23, RNA in situ) PMID:21267068
- Sost: (TS23, RNA in situ) PMID:14633986
- Sox9: (TS26, RT-PCR) PMID:24862038; (TS23, RNA in situ) PMID:11566859
- Sp7 (Sp7 transcription factor 7): (TS23, immunohistochemistry) PMID:17579353
- Sparc: (TS24, RNA in situ) PMID:11685542; (TS26, RNA in situ) PMID:11685542; 1 more
- Spire2: (TS23, RNA in situ) PMID:21267068
- Spmip6: (TS23, RNA in situ) PMID:21267068
- Spp1: (TS23, immunohistochemistry) PMID:7785919; (TS24, RNA in situ) PMID:11685542; 2 more
- Sppl2a: (TS23, RNA in situ) PMID:21267068
- Srprb: (TS23, RNA in situ) PMID:21267068
- Srpx2: (TS23, RNA in situ) PMID:21267068
- Ss18l2: (TS23, RNA in situ) PMID:21267068
- Ssr4: (TS23, RNA in situ) PMID:21267068
- Stard3nl (STARD3 N-terminal like): (TS23, RNA in situ) PMID:21267068
- Steap3: (TS23, RNA in situ) PMID:21267068
- Stk32b: (TS23, RNA in situ) PMID:21267068
- Stk36: (TS23, RNA in situ) PMID:21267068
- Stmn3: (TS23, RNA in situ) PMID:21267068
- Stra6: (TS23, RNA in situ) PMID:21267068
- Sts: (TS26, RNA in situ) PMID:9348204
- Stt3a: (TS23, RNA in situ) PMID:21267068
- Sugp2: (TS23, RNA in situ) PMID:21267068
- Sulf2 (sulfatase 2): (TS23, knock-in reporter) PMID:17116694
- Sult1c2: (TS23, RNA in situ) PMID:21267068
- Svop: (TS23, RNA in situ) PMID:21267068
- Syna: (TS23, RNA in situ) PMID:21267068
- Synpo: (TS23, RNA in situ) PMID:21267068
- Syvn1 (synovial apoptosis inhibitor 1, synoviolin): (TS23, RNA in situ) PMID:21267068
- Tal1: (TS23, immunohistochemistry) PMID:8118024
- Tbcc: (TS23, RNA in situ) PMID:21267068
- Tcam1: (TS23, RNA in situ) PMID:21267068
- Tcof1: (TS23, RNA in situ) PMID:21267068
- Tdg: (TS26, RNA in situ) PMID:9794235
- Tecr: (TS23, RNA in situ) PMID:21267068
- Tent5a: (TS23, RNA in situ) PMID:21267068
- Tex48: (TS23, RNA in situ) PMID:21267068
- Tgfb1: (TS24, RNA in situ) PMID:2015789; (TS23, RNA in situ) PMID:21267068; 1 more
- Tgfb3: (TS24, RNA in situ) PMID:2015789
- Tgfbi: (TS23, RNA in situ) PMID:21267068
- Tgif2: (TS23, RNA in situ) PMID:15749073
- Thbs1: (TS24, RNA in situ) PMID:8400410
- Thbs2 (thrombospondin 2): (TS23, RNA in situ) PMID:8400410; (TS23, immunohistochemistry) PMID:9705966; 2 more
- Thbs3: (TS24, RNA in situ) PMID:8400410
- Thsd4: (TS23, western) PMID:19940141; (TS23, RNA in situ) PMID:21267068
- Timp1: (TS25, RNA in situ) PMID:2120112; (TS25, RNA in situ) PMID:1480037; 1 more
- Timp2: (TS25, RNA in situ) PMID:7768998; (TS23, RNA in situ) PMID:8743942; 1 more
- Tm9sf2: (TS23, RNA in situ) PMID:21267068
- Tmc1: (TS23, RNA in situ) PMID:21267068
- Tmc3: (TS23, RNA in situ) PMID:21267068
- Tmc5: (TS23, RNA in situ) PMID:21267068
- Tmco1: (TS23, RNA in situ) PMID:21267068
- Tmed3: (TS23, RNA in situ) PMID:21267068
- Tmem119: (TS23, RNA in situ) PMID:21267068
- Tmem132d: (TS23, RNA in situ) PMID:21267068
- Tmem150c: (TS23, RNA in situ) PMID:21267068
- Tmem214: (TS23, RNA in situ) PMID:21267068
- Tmem50b: (TS23, RNA in situ) PMID:21267068
- Tmem59: (TS23, RNA in situ) PMID:21267068
- Tmem97: (TS23, RNA in situ) PMID:21267068
- Tmod3: (TS23, RNA in situ) PMID:21267068
- Tmsb15l: (TS23, RNA in situ) PMID:21267068
- Tmtc2: (TS23, RNA in situ) PMID:21267068
- Tnc: (TS23, RNA in situ) PMID:21267068
- Tnfaip1 (tumor necrosis factor, alpha-induced protein 1 (endothelial)): (TS23, RNA in situ) PMID:21267068
- Tnfrsf11b: (TS23, RNA in situ) PMID:9108485; (TS27, RT-PCR) PMID:24862038
- Tnfsf11 (tumor necrosis factor (ligand) superfamily, member 11): (TS27, RT-PCR) PMID:24862038
- Tnfsf12: (TS23, RNA in situ) PMID:21267068
- Tnfsf4: (TS23, RNA in situ) PMID:21267068
- Tnmd: (TS25, RNA in situ) PMID:11357195; (TS23, RNA in situ) PMID:21267068; 1 more
- Tnn: (TS28, RNA in situ) PMID:17395156
- Tns2: (TS23, RNA in situ) PMID:21267068
- Tox: (TS23, RNA in situ) PMID:21267068
- Tram2: (TS23, RNA in situ) PMID:21267068
- Trnp1: (TS23, RNA in situ) PMID:21267068
- Trps1: (TS23, RNA in situ) PMID:21267068
- Trpv4: (TS27, knock-in reporter) PMID:33620083; (TS25, knock-in reporter) PMID:33620083; 1 more
- Tsga10ip: (TS23, RNA in situ) PMID:21267068
- Tspan3: (TS23, RNA in situ) PMID:21267068
- Tspan4: (TS23, RNA in situ) PMID:21267068
- Tspo2: (TS23, RNA in situ) PMID:19729679
- Ttc16: (TS23, RNA in situ) PMID:21267068
- Tut7: (TS23, RNA in situ) PMID:21267068
- Twsg1: (TS23, RNA in situ) PMID:16905550
- Txnrd1: (TS23, RNA in situ) PMID:21267068
- Tyrp1: (TS23, RNA in situ) PMID:21267068
- U2af1: (TS23, RNA in situ) PMID:21267068
- Ubxn10: (TS23, RNA in situ) PMID:21267068
- Ucma: (TS27, RNA in situ) PMID:18156182; (TS27, immunohistochemistry) PMID:18156182
- Unc5a: (TS23, RNA in situ) PMID:21267068
- Unc5c: (TS23, RNA in situ) PMID:21267068
- Unc5cl: (TS23, RNA in situ) PMID:21267068
- Upk2: (TS23, RNA in situ) PMID:21267068
- Vav2: (TS23, RNA in situ) PMID:21267068
- Vegfa: (TS25, RNA in situ) PMID:11472838; (TS23, RNA in situ) PMID:7647376
- Vegfb: (TS25, immunohistochemistry) PMID:10340753; (TS23, RNA in situ) PMID:10340753; 1 more
- Vill: (TS23, RNA in situ) PMID:21267068
- Vldlr: (TS23, RNA in situ) PMID:21267068
- Vsnl1: (TS23, immunohistochemistry) PMID:22138150
- Wscd2 (WSC domain containing 2): (TS23, RNA in situ) PMID:21267068
- Wwp2: (TS23, RNA in situ) PMID:21267068
- Xbp1: (TS26, RNA in situ) PMID:11685542; (TS24, RNA in situ) PMID:11685542
- Zar1: (TS23, RNA in situ) PMID:21267068
- Zbtb7b (zinc finger and BTB domain containing 7B): (TS23, RNA in situ) PMID:21267068
- Zc3h18: (TS23, RNA in situ) PMID:21267068
- Zcchc3: (TS23, RNA in situ) PMID:21267068
- Zfp354c (zinc finger protein 354C): (TS24, immunohistochemistry) PMID:12070276
- Zfp469: (TS23, RNA in situ) PMID:21267068
- Zfp553: (TS23, RNA in situ) PMID:21267068
- Zfp932 (zinc finger protein 932): (TS23, RNA in situ) PMID:21267068
- Zscan26: (TS23, RNA in situ) PMID:21267068

Further genes annotated to more specific terms (46):
Abcg2, Antxr1, Baalc, Cd2ap, Cep164, Comp, Csgalnact1, Csgalnact2, Ddit3, Dlk1, Dlk2, Dmrt2, E2f4, Edil3, Elavl1, Fbn1, Fzd2, Gclc, Hivep1, Hoxc8, Hpn, Hsp90b1, Hspg2, Htra1, Lpar1,
Lpar2, Matn4, Mboat2, Mlxipl, Myc, Pdlim7, Prkaca, Ptbp1, Reck, S1pr1, S1pr2, S1pr3, Skil, Smad9, Smo, Snorc, Sox8, Tfdp1, Timp3, Ube2e1, Zfp24

Identifier: EMAPA:18010
Parent terms: part of axial skeleton thoracic region; part of rib cage
Child terms with annotated genes: T1 rib (3); T3 rib (1); T10 rib (1); T11 rib (1); T12 rib (1); rib cartilage (64)
